# GO0016831 carboxy lyase activity

Organism: Homo sapiens
Source: miEAA, miRWalk GO mature

microRNAs (13):
hsa-miR-29c-3p, hsa-miR-155-5p, hsa-miR-1-3p, hsa-miR-125b-5p, hsa-miR-7-5p, hsa-miR-193b-3p, hsa-miR-1226-3p, hsa-miR-15a-5p, hsa-miR-222-3p, hsa-miR-124-3p, hsa-miR-615-3p, hsa-miR-196a-5p, hsa-miR-16-5p
